Organism: Homo sapiens
Source: PTMsigDB
Category: kinase substrate sites curated by PhosphoSitePlus

Substrates and sites (279):
- HNRNPK: Y234; Y230; Y236; Y458; Y380; Y225; Y72
- TRIM25: Y278
- CD46: Y354
- WASF1: Y125
- FHIT: Y114
- PRKD1: Y502; Y432; Y95; Y463
- FLOT1 (flotillin 1): Y56; Y149
- DVL2: Y18; Y275; Y295; Y463; Y27
- OCLN: Y398; Y402
- PRKD2: Y87
- ARHGAP5: Y1109
- AGO2: Y529; Y393; Y749
- GIT1: Y284; Y321; Y246
- VAMP7: Y45
- PDCD6IP: Y319
- BMX (BMX non-receptor tyrosine kinase): Y566
- AP2B1: Y737
- SFPQ: Y691; Y597
- CORO7: Y758; Y288; Y712; Y738
- CDH5: Y731; Y685; Y658
- NR1H4: Y77
- ARHGEF4: Y94
- CAV2: Y19
- ATP1A1: Y149; Y260
- DLG4: Y523
- SLC11A1: Y15
- EGFR: Y764; Y1092; Y1110; Y1016; Y869; Y727; Y944; Y1125; Y915
- PPP2CA: Y307
- CCDC88A: Y1799; Y1765
- RET: Y905
- L1CAM: Y1176
- ACLY: Y682; Y252; Y1006; Y227
- DNM2: Y597
- MAPRE1: Y247
- KCNA3: Y499; Y187
- HK1: Y732
- FER: Y714
- SYNJ2: Y490
- RAPGEF1: Y504
- LPIN1: Y795; Y413; Y398
- SLC25A4: Y195
- FUS: Y526
- TIMP2: Y90; Y165; Y62
- MAPT: Y18
- RBM10: Y434; Y905; Y16
- ATXN2L: Y744
- CBLC (Cbl proto-oncogene C): Y341
- GRIK2: Y590
- MYLK: Y464; Y471
- RHBG: Y429
- JUP: Y644
- NOXA1: Y110
- FHOD1: Y99
- ETS1: Y283
- SDHA: Y215
- KCNJ1: Y337
- HK2 (hexokinase 2): Y686
- GAPDH: Y42
- NELFCD: Y6
- NDUFV2: Y193
- BCLAF1: Y80; Y408; Y81; Y150; Y93; Y284
- AKAP8 (A-kinase anchoring protein 8): Y53; Y154; Y539; Y146; Y170; Y51; Y152; Y150; Y80; Y311; Y436
- STAT5A: Y694
- GUCY1B1: Y192
- CHN2 (chimerin 2): Y21
- CDH2: Y884; Y886; Y852; Y820; Y860
- HCRTR1: Y358
- KRAS: Y32; Y64
- SH3GL1: Y315
- XRCC6: Y530
- EMD: Y74; Y95; Y59
- LDHA: Y10
- TP53: Y220; Y126
- CACNA1C: Y2217
- HIPK2: Y361
- PRC1: Y464
- CHKA: Y333; Y197
- ZC3H4: Y247; Y1218; Y158
- AFAP1: Y93; Y125; Y453; Y94; Y451
- PXN: Y88
- PRKAA2: Y179
- SPRY2: Y55
- CTTN: Y470; Y334; Y486
- TNS3: Y1206; Y1173; Y1256
- GLRB: Y435
- ESR1: Y537
- CFL1: Y68
- HCN4: Y531
- PLD2: Y511
- PIP5K1C: Y649
- SNCA (synuclein alpha): Y125
- PROM1: Y828; Y852
- RRAS: Y66
- ZAP70: Y319
- PAG1: Y317
- MEGF10: Y1030
- NRAS (NRAS proto-oncogene, GTPase): Y32
- EPS8: Y485; Y774; Y525; Y602
- CNN3: Y10
- CD93: Y644; Y628
- VIL1: Y256; Y60; Y64; Y81; Y46
- TRIP10: Y471
- THRB: Y406
- FOS: Y30; Y10
- NDFIP2: Y167; Y171
- FIP1L1: Y110
- UGT2B7: Y438
- MMP14: Y573
- ARHGEF7: Y442
- IQGAP1: Y1510
- TP73 (tumor protein p73): Y28
- MUC1: Y1229
- PRKCD: Y313; Y334
- SIRT2 (sirtuin 2): Y104
- FHL1: Y149; Y272
- PTEN (phosphatase and tensin homolog): Y155; Y174; Y46; Y240; Y377; Y315; Y68
- RGS16: Y177; Y168
- PFN1: Y129
- PANX1: Y199; Y309
- DGKA: Y335
- PTK2: Y925; Y577; Y1007; Y898; Y407; Y742; Y397; Y861; Y441; Y194; Y576
- SRC: Y530; Y338; Y419
- CASP9 (caspase 9): Y251
- CCR7: Y155
- MYH9: Y158
- PTPRA: Y789
- NFE2L2: Y576
- KDR: Y1175
- ARHGEF2: Y198
- PKP3: Y195
- PKD1: Y4237
- ARHGDIA (Rho GDP dissociation inhibitor alpha): Y27; Y156
- HSP90AB1: Y301
- ARHGAP35 (Rho GTPase activating protein 35): Y1087; Y1105
- GSN (gelsolin): Y651; Y465; Y409; Y603; Y86
- DAPP1: Y139
- PRMT5: Y324
- SDC1: Y286
- KCND3: Y108
- PBK: Y74; Y272
- ANXA2: Y24
- CNN2: Y12
- RACK1: Y246; Y52; Y228
- ABL1: Y488
- MDM2: Y281; Y302
- DAAM1: Y652
- WWOX: Y33
- EZR (ezrin): Y478; Y146
- BCAR1: Y128
- CDC25A: Y59; Y486
- PTPN6: Y564; Y536
- PDHA1: Y289
- NCKIPSD: Y227; Y161
- SPTAN1: Y1073; Y1176
- SOCS1: Y80
- CDK4: Y17
- SH3PXD2B: Y508
- DMAP1: Y246
- GRB10: Y67
- KNSTRN: Y87
- LASP1: Y171
- AURKA: Y148
- TRPV1: Y200
- FUBP1 (far upstream element binding protein 1): Y268; Y625; Y58
- TFG: Y33; Y247
- HDAC3: Y331; Y325; Y328
- TGFBR2: Y284
- SDC2: Y179
- HNF4A: Y288; Y23; Y286
- GRK2: Y86; Y13; Y92
- DDR2: Y736; Y740; Y471; Y741
- SH3GLB1: Y80
- GJA1: Y265; Y247; Y313
- HRAS (HRas proto-oncogene, GTPase): Y64; Y96; Y32
- BDKRB2: Y347; Y177
- KIF11: Y211; Y231; Y125
- ATG9A (autophagy related 9A): Y8; Y15
- CEACAM1: Y520; Y493
- VAV3: Y173
- NEDD4: Y332; Y43; Y647; Y585; Y111
- HLA-B: Y344
- GAK (cyclin G associated kinase): Y1149; Y412
- GTF2I: Y248; Y611; Y248; Y249
- CYP19A1: Y361
- GAB1: Y242; Y373; Y317; Y259; Y627
- ANXA1 (annexin A1): Y21
- ITGB7: Y753; Y758
- HSP90AA1: Y197
- ELMO1 (engulfment and cell motility 1): Y724; Y720
- BCKDK (branched chain keto acid dehydrogenase kinase): Y246
- PDPK1: Y376; Y373
- EWSR1: Y278
- CDC42: Y64
- P36544: Y386; Y442
- STING1: Y245
- IKBKG: Y374
- STAT5B: Y699
- CTNNB1: Y333; Y654
- BAIAP2L1 (BAR/IMD domain containing adaptor protein 2 like 1): Y156; Y439; Y163; Y37; Y274; Y293
- RAC1: Y64
- GRIN2A (glutamate ionotropic receptor NMDA type subunit 2A): Y1267; Y1387; Y1325; Y1292; Y1184; Y1423
- STAP2: Y250; Y22; Y322
- RPS6KA3: Y483; Y707; Y529; Y580; Y470; Y644; Y488
- PLCG2: Y753; Y759
- STAT3: Y705; Y68; Y45
- PELP1: Y920
- KRT19: Y391
- IKBKB: Y188; Y199
- DOK1 (docking protein 1): Y362
- KHSRP: Y583; Y317; Y688
- TLR3: Y759
- CCDC88C: Y2025; Y2023
- RHOU: Y254
- RAB34: Y247
- TFRC: Y20
- USP2: S207; S225
- KCNB1: Y128
- SDC4: Y180; Y197
- CASP8: Y380; Y397
- PTK2B (protein tyrosine kinase 2 beta): Y402
- LPP: Y301; Y244; Y300
- GBF1: Y515; Y1373; Y377; Y876; Y1567; Y898; Y317; Y1513; Y1487; Y1244
- MPZL1: Y263; Y241
- CDH1: Y754; Y797
- SRRT (serrate, RNA effector molecule): Y92; Y798; Y836; Y175
- TERT: Y707
- LMNA: Y45
- SLC6A4: Y47; Y142
- PLEKHG2: Y489
- THOC5: Y225
- LRP1: Y4473; Y4507
- FCRL3: Y722; Y662; Y692; Y650
- RAF1: Y341; Y340
- FXN (frataxin): Y118
- ITGB3: Y773; Y785
- CDCP1 (CUB domain containing protein 1): Y734; Y762; Y743
- CDKN1B: Y88; Y74; Y89
- G6PD: Y428; Y507; Y112
- CAV1: Y14
- HLA-A: Y344
- PTPRJ: Y1320; Y1311
- DAPK1 (death associated protein kinase 1): Y490; Y491
- NPHP1: Y721
- SF3B2: Y379; Y592
- STAT1: Y701
- CLTC: Y1477
- GRIN1: Y837
- GSK3B: Y216
- YAP1: Y341; Y394; Y357
- G3BP1: Y133
- WBP2: Y231; Y192
- CNKSR1: Y665; Y519; Y26
- NOS2: Y1055; Y151
- CDK1: Y15
- FERMT2: Y193
- FLT4: Y830; Y1063; Y1333; Y853; Y1337; Y833
- RHOA: Y34; Y66
- ENG: Y612; Y614
- SHC3: Y218; Y256; Y301; Y257; Y283; Y219
- GLO1: Y136
- FBXO5: Y142
- SDCBP: Y46; Y4
- CBL: Y774; Y731
- AGTR1: Y319
- TRIP6: Y55
- WNK4: Y1164; Y1113; Y1115
- ERBB2 (erb-b2 receptor tyrosine kinase 2): Y877
- PTTG1IP: Y174
- RMDN3: Y176
- ARAF: Y302; Y301
- EYA3 (EYA transcriptional coactivator and phosphatase 3): S138; Y426; Y77; Y508; Y90; Y208; S157; Y96; S438; Y108; Y237; S225; Y72; Y325; Y67; Y105; Y532
- AR: Y535
- THRAP3 (thyroid hormone receptor associated protein 3): Y344; Y68; Y107; Y118
- PARP1: Y992
- KLF16: Y10
- PLSCR1: Y69; Y74
- ARHGDIB (Rho GDP dissociation inhibitor beta): Y24; Y153
- RPS6KB2: Y45
- SHC1: Y194; Y272; Y195; Y350; Y349; Y427

Kinase: Src/SRC
